# inositol-1,4,5-trisphosphate 5-phosphatase activity

Organism: Sus scrofa
Source: Gene Ontology annotations
Aspect: molecular function
Evidence codes: IBA biological aspect of ancestor; IEA electronic annotation

Catalysis of the reaction: 1D-myo-inositol 1,4,5-trisphosphate + H2O = 1D-myo-inositol 1,4-bisphosphate + phosphate.

Genes annotated directly (4):
- INPP5A (inositol polyphosphate-5-phosphatase A): enables, IEA
- INPP5B (inositol polyphosphate-5-phosphatase B): enables, IBA; IEA
- SYNJ1 (synaptojanin 1): enables, IBA; IEA
- SYNJ2 (synaptojanin 2): enables, IBA

Identifier: GO:0052658
Parent terms: is a inositol-polyphosphate 5-phosphatase activity
